Organism: Danio rerio
Source: FishEnrichr library GO Biological Process GeneRIF Predicted zscore
Set type: genes predicted for the term from their co-expression with genes already linked to it

Genes (65):
and1, and2, atp1a2a, atp2a1, cacna1aa, cav3, cdon, chrnd, col11a2, col12a1a, col12a1b, col18a1a, col1a1a, col1a1b, col2a1a, col2a1b, col4a6, egfl6, epha4a, evx2, fbn3, fgfr2, fras1, frem2a, frem3,
gli1, gli2b, glra1, gsk3ba, hmcn2, hoxb4a, isl2a, itga8, itgb1a, lepr, lgr4, lrp5, matn1, mef2ca, meis1b, mylpfa, ngs, nr2f1a, nr2f2, pcdh17, plekhh1, quob, rapsn, robo2, robo4,
scn8aa, sema3aa, shox, slc6a5, slc6a9, slit3, smyhc1, sox9a, sparc, sptan1, stac3, thbs4b, tnnt3a, vwa2, wnt11

Gene list: cerebellar cortex development (GO:0021695)
